Organism: Homo sapiens
Source: Enrichr library ENCODE and ChEA Consensus TFs from ChIP-X
Set type: target genes near binding peaks of a transcription factor in ChIP experiments

Genes (1444):
HERPUD2, COX8A, VPS4B, FAM131A, CTC1, PIK3R4, MCM5, VAMP3, ZWILCH, ACTB, PMAIP1, PDE6D, RBPJ, GOLPH3, TP53BP1, TIMM50, EGF, GNGT2, P4HB, NOP53, SKIL, TAX1BP1, PCID2, OTUD5, TIMM22,
USF1, HERC2, LANCL1, HK2, C16orf46, CASC3, EBF3, CDK10, PCF11, EIF5A, TMEM115, TRIM45, MED27, EPB41, DNAJB5, BAP1, EPN1, KICS2, PRPF6, USP2, CDC5L, TENM2, SULT4A1, CSTF3, CERT1,
HECA, HLA-DMA, POLG, CEBPB, SF3B5, ZNF143, RBM15, MED9, HNRNPUL1, IFT140, KIF2C, ANKRA2, VAPA, PIGG, PIK3R3, IFRD1, B4GALNT4, EMSY, SF1, KDM6B, UBE2B, KLHDC10, NCBP3, C11orf24, RNPS1,
RHOB, GEMIN6, PLEC, RBMX, PER1, KRR1, RFX1, APPBP2, SMC4, USP36, HM13, MUL1, BECN1, MLEC, PRPF4, PAFAH1B1, N4BP2L2, SLC25A25, THADA, MNT, KLF10, WDR43, AKIRIN1, ELK4, DPM1,
ZSCAN22, OGFR, ENPP5, ZNF593, UNK, TROAP, NAPA, TRMT112, PPP2R5B, KDM5B, FOSB, NTMT1, U2AF1, SPHK2, PPP2R5C, SAP30BP, THOC1, RAB5B, UBAP2, RFC4, PMVK, CCDC59, NUP153, TBC1D15, DIABLO,
SON, TLE3, SNAPC5, PELP1, MRPL12, PCNT, PPHLN1, ATG16L1, CXXC1, NPHP1, TGFBRAP1, ODF2, CAMLG, KHSRP, WHR1, MRPL24, CDK11B, ZNF436, BRPF1, LARP7, EMD, CDC34, NUS1, ESRRA, WBP2,
EIF4A3, DHX36, TPP1, HBS1L, GABPA, NUDCD3, DDX17, ABHD16A, RAD51, DGUOK, RHEB, BICD2, RCCD1, SCRT1, ARIH1, SKIC8, KDM4A, NUDT19, EIF2AK3, PTP4A1, MRPL37, OTUD6B, HMGB1, BUB3, CMSS1,
RRP12, GAR1, TMEM248, TRA2B, PARD6B, NDUFB2, PUF60, IFT57, ZFP36L2, RAB11B, L3MBTL2, SSC5D, UQCRFS1, PDE10A, ICE2, CALCOCO1, BABAM2, HIRIP3, ZFAND2B, ZNF367, JUP, HIC2, FKBP2, EEF1D, TUBB2A,
NSD3, GALNT11, LMBRD1, CCNI, CCT4, DLG4, PTPRN, MORF4L1, ZSWIM8, METTL1, POLR1F, OAT, INPP5A, CHKB, MOB2, ABLIM2, CINP, PTRH1, MAPKAPK5, MED20, CYP51A1, BACC1, ORMDL3, HLTF, SNF8,
SEC22A, FAR1, SPOCK2, PRR7, PRKACA, DCAF8, NELFA, CDK5, SP2, TTLL5, PSMA5, TRA2A, KDM2A, ACO2, DNAJC13, PEF1, PHF12, PSME3, UBR4, NOP14, GPBP1, CLBA1, BCAS3, TAF2, SLC3A2,
VGF, IPO9, BTAF1, PRMT5, HDGFL2, RPL26, PEX12, TMEM230, APTX, GPATCH2L, CHID1, RBM4B, ZNF799, DDX28, TOMM40, FANCD2, GBF1, C2orf42, TBC1D10B, NUP98, HNRNPA3, MBIP, MDN1, ZNF335, RALGAPA1,
PWP1, SLC39A3, SRRD, PPIA, U2AF1L4, OPA3, ACBD4, RAB40C, STK11, MPZL3, RBFOX2, CREB1, FAM76A, WDR45B, MEPCE, H4C8, TSSC4, SRP19, RAB6A, DDX52, CYTH2, MXD1, PSMC3, ARHGEF17, CLK1,
TSPYL4, CSDE1, NDUFS7, PPP1R10, DOLPP1, HSPE1, NAGK, LRRC14, NUFIP1, SLC25A16, ZBTB21, KPNB1, INVS, CD2BP2, SRSF6, MYH10, XBP1, KHDC4, FBXO33, FAM53A, SLC25A1, RPS18, DNAL4, HOXC10, MAFF,
LMTK2, PINX1, RPRD1B, SIAH2, DBP, RNF5, SAFB2, UBE2V1, SLC38A10, HEXIM2, ZDHHC24, SLC35B1, SNRPA, DHX33, CEBPG, ARFGAP2, MCM7, RPS6KB2, RAB3GAP1, PDE4A, RFX5, GOT1, CRKL, ABCB8, ACLY,
ZC3H3, PPP6C, CHD2, PREB, TMEM203, NUDT21, SYVN1, CAMTA2, NUP133, EMG1, TPD52L2, ELL, BRMS1, YIF1A, FIZ1, BRCA2, DUS4L, DDX27, PSMB1, XRN1, ZNF426, SREBF2, PARVA, ANKRD13C, MRPL49,
RERE, RANGAP1, PEG3, ODF2L, RPL34, PUM3, IER2, MTTP, NFKBIL1, XPO1, KIF15, GHITM, SRSF3, ATP6V0C, PRPF38B, CBX8, USP19, ELMO2, TXNL4B, TGOLN2, ECD, VPS52, ADCK5, XAB2, TBL3,
ASPHD1, POGZ, IFRD2, USP53, NCOR2, TUBA1C, EEF2, HAUS5, MRE11, RALGAPB, SCD5, TOMM6, TATDN1, NPAT, ZFAND2A, ELOC, RBM22, XPNPEP3, RING1, H4C11, SSU72, NR4A3, FKBPL, UTP18, ARPC4,
NDUFB6, SDHC, RAB11FIP3, RIMOC1, RBM6, ZER1, BAG6, OXR1, ZC3H10, MRPS12, GSK3B, TSC22D2, TMEM208, CEBPZ, SNAPC1, NFATC2IP, AFTPH, RNF141, MAP3K11, TMBIM6, ING3, COQ7, RBM42, SGTA, KLF2,
TMEM237, NFE2L1, RABGAP1, CHP1, TM9SF4, PIGF, TAF4B, GOLGA1, KAT7, SPAG7, ATL3, FXR2, FOSL2, ENY2, GGA1, GTF2F1, JOSD2, UBE4A, LHX1, ATF6B, PSEN1, PJA2, BLOC1S4, FAM91A1, HLF,
OSBP, ARHGEF7, PRPF31, SNX16, NCAPH2, HIC1, EPOP, CDC42, ATF7, PSMC4, SMDT1, ZCCHC2, CDK2AP2, ZNF91, MAEA, DCP1A, WDR53, OSER1, NF1, TIPRL, GTF3C1, ARMH3, UBL3, MBD6, SKP1,
SPTY2D1, USP32, DNAJB12, NUP155, SLC25A4, FRMD5, BCL2L2, MMAB, CIRBP, RAB8A, PRR3, BET1, CNOT1, MRPL2, CCNF, DCAF11, RFT1, CTDNEP1, MAFK, TRMT1L, USP8, POGLUT2, GATAD2A, TOP1, GSPT1,
NFIL3, SMARCA5, REL, SRSF2, MOCS3, POM121, ATXN1L, ZNFX1, VCP, BTRC, STT3A, SLC43A2, EXOSC7, KMT5C, GAN, JARID2, UBALD1, CTU2, ELFN2, PRRC2C, LDHA, PSMB5, PPP2CA, GTF2H3, ALS2,
DSN1, TMEM218, SPATA2, PPM1A, TRPC4AP, NIFK, CCDC47, AP2A1, SEMA3B, JUNB, MTF1, FOXRED1, EXOSC9, RNF4, OTUD4, SRA1, ATF4, FOS, ALKBH5, PCYT2, TAP1, SRSF11, SLC25A13, ATAT1, B2M,
ANAPC10, EIF4A1, EIF3A, USP38, COQ10B, FBXW9, SRP54, MAP2K3, SCYL2, SEPTIN7, GPS2, HLA-DQB1, KLHL12, CCNH, CCND3, NFX1, TCERG1, ADAR, PPP1R15B, GPAM, SP1, ARFGAP1, EIF4B, DNAJB1, LONP1,
PLEKHA1, RPL28, CELSR3, TMEM258, HLA-DRB5, TRMT2A, NDUFA7, RBL1, ZDHHC4, FDFT1, SH3BP5L, DDB1, SGF29, H3-3B, ATP5F1B, COPS8, MGA, UFD1, ADNP2, TAF11, EMC2, KLHDC3, CCDC90B, SYT7, ENSA,
TPP2, BOD1, RNASEH1, KIF5C, FNBP4, TOPBP1, GTPBP2, BRD1, CCT6B, HNRNPC, NIPA2, RHEBL1, SRSF5, CYB561D2, PIK3C2A, SLC25A33, ZCRB1, WSB1, BLOC1S6, UBTF, RPUSD2, ATP9B, FAM117A, SMU1, BIN3,
SLC35E1, PRMT1, SARAF, BYSL, LCMT1, NR4A2, PABPC1, BTG1, BORCS6, ZNF800, AGFG2, MAP2K1, CDADC1, ATAD2, CLCN3, VMP1, RETREG3, PLAA, NRDC, ACTR3B, ENDOV, LCORL, MAP3K3, TMEM183A, WDR90,
CHMP7, CNPY3, ANKS1A, MACROH2A1, MED6, EIF2S2, FDXR, TIMM44, MXI1, HNRNPH1, GOSR1, FLAD1, UQCRQ, AVPI1, TMEM86A, PTMS, CCNK, TBCC, EFCAB14, RCE1, SEL1L, BRF2, SAP30, IPPK, DNAJB2,
UCHL5, SDF2, TBC1D31, SPRYD3, MYNN, EFR3A, EMC7, ZFYVE1, NUP214, TYW1, NSRP1, PRDM4, NFKB2, ETNK1, PTGES3, PC, TASP1, ZNF513, DLD, TEAD1, GTF2B, DCAF1, MAPK8IP1, CMTR1, TXNDC9,
INTS3, LARP4, B3GNT1, TMEM39A, RFX3, LCLAT1, ING1, DRC10, SPTSSA, RAP2A, RGS9, BAHCC1, MMACHC, SLC31A1, LRIF1, WASHC5, ENTPD6, ELL2, C9orf72, SLF2, PSMD3, EXO1, GMPPB, KLHL7, DCTN4,
POLL, SOCS3, NEK1, CDKN1A, TRMT6, KDM4B, RAB21, RANBP6, VPS37B, GSK3A, SECISBP2, MAPRE1, SIN3A, PPIG, ANKRD17, RAD51C, PLEKHH3, MRPS28, CALU, DLX2, TFE3, HNRNPA2B1, ATP5MC2, NAP1L4, NUAK2,
MGME1, PAIP2, XIRP1, AP2B1, ADO, ISL2, NLK, TINF2, SLC25A3, PRKAG1, RBFOX1, SFXN3, YWHAQ, GPALPP1, ATG9B, KIF1B, C18orf32, GPR84, TMEM198, FBXO8, ACAD9, LYAR, RPL24, ZNF2, STX5,
SRRM4, ZDHHC5, ANKRD11, GNL1, CENPE, PSPH, R3HDM1, DNAAF2, TEF, C5orf22, CAMTA1, ETNK2, RCL1, CCNL2, UBE2H, MAGOH, ZNRD2, CREM, C9orf78, CDC14B, NECTIN2, ITFG2, LRRC59, ZFYVE27, KMT2B,
NUBP2, UBN1, PPAN, COPZ1, GAPDH, PICK1, DAXX, ISCU, MXD4, FTH1, DDIT3, ZNF503, SND1, FOXO3, GGPS1, PHF20, KLF6, CCNT1, GLS, PLK2, TMEM147, KNL1, LMBR1L, EIF2B2, PACRGL,
RNF44, WDR4, NDUFV1, THRAP3, ATM, CHMP1B, MAPK7, SLC41A1, QTRT2, TUT1, C6orf62, ETV3, RPS27, SWSAP1, DIAPH1, SREBF1, ADAMTS17, CTTNBP2NL, TLN1, PPARD, YY1, SUFU, CCNL1, POP4, RRP1B,
DEF8, ATRIP, PPIL4, STX18, RBM18, AIP, CHLSN, RPL13A, NOLC1, STIP1, NELFE, RAB5C, MIB2, DCTN3, KLHDC4, ZC3H18, CPD, CNOT9, CCDC134, TPT1, PPP1R12B, CDC50A, NDUFA10, RBM7, POLA1,
CCNA2, RBM14, CEP131, NFKBIB, RRM1, RASSF1, LEKR1, TRIM41, TRUB1, FMC1, KDM2B, SKIC2, TRMT61A, LUC7L, TICRR, HOMER1, CHMP4B, EGR1, LENG9, RAPGEF6, CRK, MAGOHB, TTPAL, CREB3L2, CGGBP1,
MAP1LC3A, NPM1, IFT27, DUSP3, CAAP1, ARHGEF9, IPO11, POLR2K, EIF3I, BRD2, TRAF4, KPTN, PITPNA, NABP1, RAB1A, ZNF787, UBE2I, TAF7, DIS3, SPAG4, MRPL47, ZNG1A, TAX1BP3, PCYT1A, PRPF40A,
RELB, SMPD4, AGBL5, RAB5A, CLDND1, NUCKS1, C11orf58, UBXN4, SHARPIN, DDX31, NUFIP2, HYOU1, RPL18, NRIP1, RAD23A, IFT52, EIF4A2, ZFAND5, OCEL1, NR2C1, NSMCE3, NOC4L, ARF1, USPL1, ERI3,
PDE4DIP, SNAP25, CSNK1D, CHUK, MLXIP, CNOT10, UBAC1, CDC37L1, ZFC3H1, SNRPC, MCRS1, NUP42, TOP2B, PDE8A, TYSND1, LMAN2L, ATP6V0A1, UVRAG, NUBPL, MINK1, ARF4, SPRING1, HMGCR, ZMIZ1, INSIG1,
UBE2O, TPR, EDEM3, FDPS, AP1G1, HDAC5, PPP4R3A, CIAO1, RPP14, PRRC2A, MORF4L2, HNRNPUL2, ZNF628, RBX1, DDIT4, ATP5F1D, KAT8, NUP160, SLC30A9, SAMD14, ZBTB5, SOX12, MRPL28, TRMT44, ZNF451,
DVL2, ZNF76, NME1, MECR, MYL6, EIF2B1, MAP3K7, MFN2, APMAP, COA7, PABIR1, YWHAG, CCT3, FAM174A, SPTLC1, E4F1, PI4K2A, XRN2, ANKHD1, RABAC1, RAB11A, B4GALT3, ADIPOR1, BRCA1, JOSD1,
RNF40, TSG101, FRAT1, ATL2, HEXIM1, ORC5, PRKACB, PARD6A, ZNF512, WBP4, ARAP1, DHX40, RPLP2, HAPSTR1, PIAS4, ERCC5, CASP8AP2, DNAJB11, CWC25, DDX49, USP25, GOSR2, RAB2B, NR6A1, DDX50,
RIC8B, KLF9, PAPOLA, SPAG9, WBP1L, METTL23, POLD4, CAPG, UBB, ACTR1B, TESK1, DMTF1, SERF2, HSPA5, ACOX3, RANBP2, PPP2R5A, RPL37, TTC1, AKAP8L, ANAPC11, PCBP2, HNRNPL, MLF1, BANP,
HSP90AB1, FBXW2, ID1, PNPLA3, AACS, ADNP, SAR1A, SLC25A28, CCDC86, SENP3, MLF2, TWF1, AAMP, STX4, ATG7, CHAC1, ZNF266, PCNA, MIDN, CWF19L1, IFT43, CBX5, NFKBID, NOP58, XPNPEP1,
TFCP2, PSMB2, PIP4K2B, NCBP2, RAB8B, ZFR2, OGDH, PCNP, CLTC, NEU1, DNAJB6, IGSF9B, KIF18A, PHLPP1, MDC1, PRORP, TUBGCP6, UBN2, VPS37A, TMEM256, TAF10, STK16, NIT1, RPS19, CANX,
EHD4, PPP1R11, SYNJ1, EPRS1, YTHDF3, TXNL1, RLF, TRAF7, TRRAP, DCUN1D3, AGPAT4, LMBR1, MYH9, SUPV3L1, CSNK1G2, ATG12, AATF, TP53INP2, PRPF38A, TLE4, PLRG1, USP5, PURB, RPS29, SIDT2,
PSME3IP1, EIF1, PRCC, SOAT1, TNRC6B, RTRAF, ATG2A, EXD2, ITPKC, PSKH1, ERLIN2, C1D, DIAPH3, ZNF263, STAT3, LEMD3, VPS18, ILF3, GLE1, BTG2, NMT1, RMDN3, HMBS, NXF1, CDNF,
CNOT3, PTEN, BRAF, NFYB, IBA57, TAOK2, GNB2, CBR4, DUSP23, CELF6, RBM39, CEP57L1, ATXN7L3, DUSP7, TCF25, KCNAB2, MRPL18, ZFP91, DERL2, GTPBP4, PLK4, CEP57, PPM1D, ILRUN, CHKA,
HSPA13, THUMPD1, AAAS, FYCO1, TRIM26, DNAJB9, ULK2, TOB2, MVD, POLR2A, GLI3, ZNF410, FMNL3, ADISSP, SLC39A13, PLA2G6, ETF1, ZNF180, STRAP, HSPA8, KAT5, MARK3, MAP1A, EXT1, PIK3C3,
PRKN, TMEM222, CYB5R4, FAU, GRWD1, HLA-A, STXBP3, C1orf35, NEMF, LETM2, UBALD2, LANCL2, ANKRD9, LSM2, H2AX, FOXD1, MSMO1, USP1, CSTF2T, DDX10, PAN2, UTP3, RTF2, SS18L2, DCUN1D5,
CNNM2, SERTAD2, SUGT1, FASTK, KLHL15, TRAPPC9, GTF2E1, CCNT2, GNAI3, HSPH1, GUK1, TBC1D22A, ZHX2, UBE2N, AARS1, AZIN1, E2F1, METTL14, GSTCD, MIEF1, WASF1, TXN2, USP22, UBE2C, CEP55,
RUNDC3A, AFG3L1P, BORCS7, MEN1, NAA40, GLA, TSGA10, RPS14, NUP54, BUD23, ZBTB7A, CCDC9, BTBD9, CIC, ADPGK, RAB7A, RRP1, GTPBP1, FADS2, FBXL20, ING4, CALM2, PAK1IP1, TOB1, CPSF6,
AP2M1, EEF1A1, G3BP1, HPS5, ESS2, HLA-DQA1, TRIM39, SEC24A, ABCF2, AKTIP, ACTR1A, HNRNPDL, BNIP3L, UMPS, SF3B2, PGRMC2, TBC1D23, DENND4B, HTT, PPP6R3, PSMD7, COX14, RPS13, MEF2D, PPP4C,
ISCA1, KMT5B, DDX56, STAMBP, DNTTIP1, WDR59, ANP32E, SPRED2, IFT172, NRAS, TUBA1A, TBC1D10A, NR4A1, RPS6KA5, GTPBP10, TTBK2, SAP130, BMF, C4orf46, NDUFA6, SRRM2, RNF7, TOR1AIP2, PROSER1, DYRK1A,
YWHAZ, XRCC6, SIK1, TBP, ZNF184, C5orf15, AHCYL1, RPRD1A, HINFP, EXOC4, SIL1, ABT1, RPL13, MAML1, JUND, TARBP2, MRPL4, IDI1, POLB, IFT122, NECAP1, CLPB, SENP2, TTC14, PJA1,
UBQLN1, UBAP1, NDEL1, DUSP1, SCG2, PRPF8, WDR74, ZFR, UXT, MAN1B1, ZFAT, MDH1, UVSSA, MATCAP2, ELOVL5, WEE1, DHX8, HINT3, EIF3K, SEC23B, KMT2A, ESYT2, KDM5A, KMT2C, NDC80,
MTMR4, BDP1, WDR48, CRTC2, ATF2, DGAT1, INCENP, TMUB2, KYAT1, C9orf85, TRIB1, CALR, TMEM120B, CSE1L, OSBPL2, RNFT2, GTF3C2, SUPT5H, CMIP

Gene set: CREB1_CHEA
